Organism: Homo sapiens
Source: Enrichr library Rummagene signatures
Set type: gene sets mined from supplementary tables of open-access papers
Resource: https://rummagene.com/

Labelled down (83):
- HAMP (hepcidin antimicrobial peptide)
- RASGRP3 (RAS guanyl releasing protein 3)
- LYN (LYN proto-oncogene, Src family tyrosine kinase)
- GPRC5A (G protein-coupled receptor class C group 5 member A)
- NR5A2 (nuclear receptor subfamily 5 group A member 2)
- SAMHD1 (SAM and HD domain containing deoxynucleoside triphosphate triphosphohydrolase 1)
- RPS6KB2 (ribosomal protein S6 kinase B2)
- OASL (2'-5'-oligoadenylate synthetase like)
- PROX1 (prospero homeobox 1)
- PRDM16 (PR/SET domain 16)
- SAV1 (salvador family WW domain containing protein 1)
- SLC16A7 (solute carrier family 16 member 7)
- RHOD (ras homolog family member D)
- TK1 (thymidine kinase 1)
- SMAGP (small cell adhesion glycoprotein)
- TJP1 (tight junction protein 1)
- SLC9A1 (solute carrier family 9 member A1)
- SECTM1 (secreted and transmembrane 1)
- TMC7 (transmembrane channel like 7)
- PTPN14 (protein tyrosine phosphatase non-receptor type 14)
- JUN (Jun proto-oncogene, AP-1 transcription factor subunit)
- MYBBP1A (MYB binding protein 1a)
- RBPJ (recombination signal binding protein for immunoglobulin kappa J region)
- NFE2L3 (NFE2 like bZIP transcription factor 3)
- ZYX (zyxin)
- TANC1 (tetratricopeptide repeat, ankyrin repeat and coiled-coil containing 1)
- NME2P1 (NME2 pseudogene 1)
- MMP14 (matrix metallopeptidase 14)
- TPD52L1 (TPD52 like 1)
- NPAS2 (neuronal PAS domain protein 2)
- WWC1 (WW and C2 domain containing 1)
- MYO1C (myosin IC)
- OTC (ornithine transcarbamylase)
- IQSEC2 (IQ motif and Sec7 domain ArfGEF 2)
- PRKCSH (PRKCSH beta subunit of glucosidase II)
- PLA2G1B (phospholipase A2 group IB)
- TP53I11 (tumor protein p53 inducible protein 11)
- NGEF (neuronal guanine nucleotide exchange factor)
- TM4SF1 (transmembrane 4 L six family member 1)
- OSMR (oncostatin M receptor)
- TNFRSF10B (TNF receptor superfamily member 10b)
- RAB11FIP4 (RAB11 family interacting protein 4)
- RAF1 (Raf-1 proto-oncogene, serine/threonine kinase)
- VTN (vitronectin)
- LRG1 (leucine rich alpha-2-glycoprotein 1)
- ZFP36L1 (ZFP36 like 1 zinc finger CCCH-type)
- ITPRID2 (ITPR interacting domain containing 2)
- OCLN (occludin)
- TCIRG1 (T cell immune regulator 1, ATPase H+ transporting V0 subunit a3)
- TRAF7 (TNF receptor associated factor 7)
- SEL1L3 (SEL1L family member 3)
- TNFRSF10D (TNF receptor superfamily member 10d)
- PLA2G10 (phospholipase A2 group X)
- NME1-NME2 (NME1-NME2 readthrough)
- PPM1J (protein phosphatase, Mg2+/Mn2+ dependent 1J)
- SERPINA3 (serpin family A member 3)
- OSBPL3 (oxysterol binding protein like 3)
- NEDD4L (NEDD4 like E3 ubiquitin protein ligase)
- ZBTB16 (zinc finger and BTB domain containing 16)
- SIPA1 (signal-induced proliferation-associated 1)
- IQGAP2 (IQ motif containing GTPase activating protein 2)
- ZFHX3 (zinc finger homeobox 3)
- SP100 (SP100 nuclear body protein)
- SRPK1 (SRSF protein kinase 1)
- SGK1 (serum/glucocorticoid regulated kinase 1)
- RBM38 (RNA binding motif protein 38)
- TBC1D16 (TBC1 domain family member 16)
- PBLD (phenazine biosynthesis like protein domain containing)
- TLR3 (toll like receptor 3)
- TMEM97 (transmembrane protein 97)
- LRRK1 (leucine rich repeat kinase 1)
- LRRN1 (leucine rich repeat neuronal 1)
- PYGL (glycogen phosphorylase L)
- MUC1 (mucin 1, cell surface associated)
- RHOU (ras homolog family member U)
- SMO (smoothened, frizzled class receptor)
- PPARD (peroxisome proliferator activated receptor delta)
- TNFRSF10A (TNF receptor superfamily member 10a)
- TRIM31 (tripartite motif containing 31)
- NME2 (NME/NM23 nucleoside diphosphate kinase 2)
- TNFRSF10C (TNF receptor superfamily member 10c)
- SHANK2 (SH3 and multiple ankyrin repeat domains 2)
- TRAF4 (TNF receptor associated factor 4)

Gene set: PMC6547541-13059 2019 1713 MOESM2 ESM.xlsx-Eig DN-Unnamed 45
Study: PMC6547541
